GO term: inositol hexakisphosphate kinase activity
Species: Candidozyma auris
Database: Gene Ontology annotations
Description: Catalysis of the reaction: ATP + 1D-myo-inositol hexakisphosphate = ADP + diphospho-1D-myo-inositol-pentakisphosphate. The isomeric configuration of diphospho-1D-myo-inositol-pentakisphosphate (PP-IP5) is unknown.
Identifier: GO:0000828
Synonyms: IP6 kinase
Parent terms: is a phosphotransferase activity, phosphate group as acceptor; is a inositol phosphate kinase activity
Aspect: molecular function
Evidence codes: IEA electronic annotation

Genes annotated directly (1):
- B9J08_001297: enables, IEA
